Phenotype: mature cataract
Species: Mus musculus
Database: Mouse Genome Informatics, Mammalian Phenotype annotations of single-gene genotypes
Description: cataract in which the both the lens nucleus and cortex are opaque and lens fibers are swollen
Identifier: MP:0013732
Synonyms: mature cataracts; ripe cataract
Parent terms: is a cataract

Genes whose perturbation gives this phenotype (3):
- Fyco1 (FYVE and coiled-coil domain containing 1): Fyco1<tm1.2Arte>/Fyco1<tm1.2Arte> PMID:35343376
- Sh3pxd2b (SH3 and PX domains 2B): Sh3pxd2b<nee>/Sh3pxd2b<nee> PMID:21282566
- Vps13b (vacuolar protein sorting 13B): Vps13b<tm1.2Ics>/Vps13b<tm1.2Ics> PMID:32915983
